Relations of Homo sapiens CARD17P in curated interaction databases, through Pathway Commons

CARD17P interacts with CARD16 (HPRD) [PMID 15383541]; CARD18 (HPRD) [PMID 15383541]; CASP1 (IntAct/DIP/HPRD) [PMID 15383541, 27043298]; FAAP100 (BioGRID) [PMID 33961781].